liver cancer
Rattus norvegicus, Alliance of Genome Resources disease annotations

A hepatobiliary system cancer that is located in the liver.

Identifier: DOID:3571
Synonyms: ca liver - primary; cancer of liver; hepatic cancer; malignant hepato-biliary neoplasm; malignant neoplasm of liver; malignant neoplasm of liver, not specified as primary or secondary
Parent terms: is a hepatobiliary system cancer; is a endocrine gland cancer; is a Liver Neoplasms
Child terms with annotated genes: liver carcinoma (523); hepatoblastoma (17)
Further genes annotated only to more specific terms: 494
Evidence codes: IAGP association of genotype and phenotype; IDA direct assay; IEA electronic annotation; IEP expression pattern; IMP mutant phenotype

Associated genes (67):
- Acot12 (acyl-CoA thioesterase 12): implicated, IDA PMID:2566591
- Braf (B-Raf proto-oncogene, serine/threonine kinase): implicated, IAGP PMID:28787433; IAGP PMID:22331825; IAGP PMID:23010994; 2 more | implicated via orthology, IEA based on BRAF (Hsa)
- Ccl12 (C-C motif chemokine ligand 12): marker via orthology, IEA based on CCL2 (Hsa)
- Ccl2 (C-C motif chemokine ligand 2): marker via orthology, IEA based on CCL2 (Hsa)
- Ccnd1 (cyclin D1): marker, IEP PMID:11797828
- Ccnd2 (cyclin D2): marker via orthology, IEA based on CCND2 (Hsa) | implicated via orthology, IEA based on CCND2 (Hsa)
- Ccne1 (cyclin E1): marker, IEP PMID:11797828
- Ccng1 (cyclin G1): implicated via orthology, IEA based on CCNG1 (Hsa)
- Cd44 (CD44 molecule): marker via orthology, IEA based on CD44 (Hsa)
- Ces1d (carboxylesterase 1D): marker, IEP PMID:27523631
- Chd4 (chromodomain helicase DNA binding protein 4): implicated via orthology, IEA based on CHD4 (Hsa)
- Chuk (component of inhibitor of nuclear factor kappa B kinase complex): implicated via orthology, IEA based on CHUK (Hsa)
- Cks1b (CDC28 protein kinase regulatory subunit 1B): implicated via orthology, IEA based on CKS1 (Sce)
- Cks1l (CDC28 protein kinase regulatory subunit 1-like): implicated via orthology, IEA based on CKS1 (Sce)
- Cks2l1 (CDC28 protein kinase regulatory subunit 2 like 1): implicated via orthology, IEA based on CKS1 (Sce)
- Cxcl12 (C-X-C motif chemokine ligand 12): marker via orthology, IEA based on CXCL12 (Hsa)
- Cxcr4 (C-X-C motif chemokine receptor 4): implicated via orthology, IEA based on CXCR4 (Hsa)
- Daxx (death-domain associated protein): implicated via orthology, IEA based on DAXX (Hsa)
- Ddr1 (discoidin domain receptor tyrosine kinase 1): implicated via orthology, IEA based on DDR1 (Hsa)
- Ddr2 (discoidin domain receptor tyrosine kinase 2): implicated via orthology, IEA based on DDR2 (Hsa)
- Dmd (dystrophin): marker, IEP PMID:29154080
- Dock6 (dedicator of cytokinesis 6): implicated via orthology, IEA based on DOCK6 (Hsa)
- Errfi1 (ERBB receptor feedback inhibitor 1): marker, IEP PMID:29154080
- Fbxw7 (F-box and WD repeat domain containing 7): marker via orthology, IEA based on FBXW7 (Hsa)
- Fgfr1 (Fibroblast growth factor receptor 1): marker via orthology, IEA based on FGFR1 (Hsa)
- Fosl2 (FOS like 2, AP-1 transcription factor subunit): implicated via orthology, IEA based on FOSL2 (Hsa)
- Gpc3 (glypican 3): marker via orthology, IEA based on GPC3 (Hsa)
- Gpt (glutamic--pyruvic transaminase): marker via orthology, IEA based on GPT (Hsa)
- Gpt2 (glutamic--pyruvic transaminase 2): marker via orthology, IEA based on GPT2 (Hsa)
- Hmbs (hydroxymethylbilane synthase): marker, IEP PMID:1386052
- Ikbkb (inhibitor of nuclear factor kappa B kinase subunit beta): implicated via orthology, IEA based on IKBKB (Hsa)
- Ikbkg (inhibitor of nuclear factor kappa B kinase regulatory subunit gamma): implicated via orthology, IEA based on IKBKG (Hsa)
- Il10 (interleukin 10): marker via orthology, IEA based on IL10 (Hsa)
- Il2 (interleukin 2): implicated via orthology, IEA based on IL2 (Hsa)
- Iqsec1 (IQ motif and Sec7 domain ArfGEF 1): implicated via orthology, IEA based on IQSEC1 (Hsa)
- Jak2 (Janus kinase 2): marker, IEP PMID:27788478 | marker via orthology, IEA based on JAK2 (Hsa) | implicated, IMP PMID:27788478
- LOC120102505 (cyclin-dependent kinases regulatory subunit 2-like): implicated via orthology, IEA based on CKS1 (Sce)
- Map2k7 (mitogen activated protein kinase kinase 7): marker via orthology, IEA based on MAP2K7 (Hsa)
- Mir141 (microRNA 141): marker via orthology, IEA based on MIR141 (Hsa)
- Mir148b (microRNA 148b): implicated via orthology, IEA based on MIR148B (Hsa)
- Mir155 (microRNA 155): marker via orthology, IEA based on MIR155 (Hsa)
- Mir200b (microRNA 200b): marker via orthology, IEA based on MIR200B (Hsa)
- Mir200c (microRNA 200c): marker via orthology, IEA based on MIR200C (Hsa)
- Mir223 (microRNA 223): marker via orthology, IEA based on MIR223 (Hsa)
- Mir494 (microRNA 494): implicated via orthology, IEA based on MIR494 (Hsa)
- Mpl (MPL proto-oncogene, thrombopoietin receptor): marker via orthology, IEA based on MPL (Hsa)
- Mre11 (MRE11 double strand break repair nuclease): implicated via orthology, IEA based on MRE11 (Sce)
- Muc3a (mucin 3A, cell surface associated): marker, IEP PMID:29154080
- Nras (NRAS proto-oncogene, GTPase): implicated via orthology, IEA based on NRAS (Hsa)
- Pcna (proliferating cell nuclear antigen): marker, IEP PMID:11797828
- Pmp22 (peripheral myelin protein 22): marker, IEP PMID:29154080
- Pole (DNA polymerase epsilon, catalytic subunit): implicated via orthology, IEA based on POL2 (Sce)
- Rictor (RPTOR independent companion of MTOR, complex 2): marker via orthology, IEA based on RICTOR (Hsa)
- Rnf43 (ring finger protein 43): marker via orthology, IEA based on RNF43 (Hsa)
- Serpina10 (serpin family A member 10): marker, IEP PMID:29154080
- Setd2 (SET domain containing 2, histone lysine methyltransferase): marker via orthology, IEA based on SETD2 (Hsa)
- Slc3a2 (solute carrier family 3 member 2): marker, IEP PMID:11745822
- Slc7a5 (solute carrier family 7 member 5): marker, IEP PMID:11718450; IEP PMID:11745822
- Slco1b2 (solute carrier organic anion transporter family member 1B2): marker via orthology, IEA based on SLCO1B1 (Hsa)
- Slco2b1 (solute carrier organic anion transporter family, member 2b1): marker via orthology, IEA based on SLCO2B1 (Hsa)
- Slit2 (slit guidance ligand 2): marker, IEP PMID:29154080
- Smad4 (SMAD family member 4): marker via orthology, IEA based on SMAD4 (Hsa)
- Src (SRC proto-oncogene, non-receptor tyrosine kinase): marker via orthology, IEA based on SRC (Hsa)
- Syt13 (synaptotagmin 13): marker, IEP PMID:29154080
- Tgfbr2 (transforming growth factor, beta receptor 2): marker, IEP PMID:29154080
- Vegfa (vascular endothelial growth factor A): marker via orthology, IEA based on VEGFA (Hsa)
- Xrcc1 (X-ray repair cross complementing 1): marker via orthology, IEA based on XRCC1 (Hsa)
